# negative regulation of axon regeneration

Organism: Drosophila melanogaster
Source: Gene Ontology annotations
Aspect: biological process
Evidence codes: IMP mutant phenotype

Any process that stops, prevents, or reduces the frequency, rate or extent of axon regeneration.

Genes annotated directly (3):
- HDAC6 (Histone deacetylase 6): involved in, IMP PMID:31919191
- Pten (Phosphatase and tensin homolog): involved in, IMP PMID:22759636
- Rtca (RNA 3'-terminal phosphate cyclase): involved in, IMP PMID:25961792; IMP PMID:31919191

Identifier: GO:0048681
Synonyms: down regulation of axon regeneration; down-regulation of axon regeneration; downregulation of axon regeneration
Parent terms: is a negative regulation of response to external stimulus; is a regulation of axon regeneration; is a negative regulation of neuron projection regeneration; is a negative regulation of response to wounding
Regulates: negatively regulates axon regeneration
